intrinsic component of mitochondrial inner membrane
Homo sapiens, miEAA, miRPathDB GO Cellular component mature

microRNAs (1):
- hsa-miR-16-5p
